# diacylglycerol diphosphate phosphatase activity

Organism: Schizosaccharomyces pombe
Source: Gene Ontology annotations
Aspect: molecular function
Evidence codes: IEA electronic annotation; ISO sequence orthology

Catalysis of the reaction: a 1,2-diacyl-sn-glycerol 3-diphosphate + H2O = a 1,2-diacyl-sn-glycerol 3-phosphate + phosphate.

Genes annotated directly (1):
- SPOM_SPBC409.18 (phosphatidic acid phosphatase): enables, IEA; ISO

Identifier: GO:0000810
Synonyms: DGPP phosphatase activity; DGPP phosphohydrolase activity; diacylglycerol pyrophosphate phosphatase activity
Parent terms: is a pyrophosphatase activity
